Organism: Homo sapiens
Source: Harmonizome dataset GO Biological Process Annotations 2023
Set type: biological process
Association: gene-biological process associations from curated gene annotations
Measurement: association by literature curation

Genes (19):
- CAV3 (caveolin 3)
- CDH2 (cadherin 2)
- CSRP3 (cysteine and glycine rich protein 3)
- CTNNB1 (catenin beta 1)
- JUP (junction plakoglobin)
- LHFPL5 (LHFPL tetraspan subfamily member 5)
- PIEZO1 (piezo type mechanosensitive ion channel component 1 (Er blood group))
- PIEZO2 (piezo type mechanosensitive ion channel component 2)
- PKD1 (polycystin 1, transient receptor potential channel interacting)
- PKD1L1 (polycystin 1 like 1, transient receptor potential channel interacting)
- PKD1L2 (polycystin 1 like 2 (gene/pseudogene))
- PKD1L3 (polycystin 1 like 3, transient receptor potential channel interacting)
- PKD2 (polycystin 2, transient receptor potential cation channel)
- PKD2L1 (polycystin 2 like 1, transient receptor potential cation channel)
- PKD2L2 (polycystin 2 like 2, transient receptor potential cation channel)
- PKDREJ (polycystin family receptor for egg jelly)
- PTK2 (protein tyrosine kinase 2)
- TCAP (titin-cap)
- TTN (titin)

Gene set: detection of mechanical stimulus
The series of events by which a mechanical stimulus is received and converted into a molecular signal. (Gene Ontology, GO_0050982)
Link: http://amigo.geneontology.org/amigo/term/GO_0050982
